Organism: Xenopus tropicalis
Source: Gene Ontology annotations
Aspect: biological process
Evidence codes: IBA biological aspect of ancestor; ISS sequence or structural similarity

Genes annotated directly (3):
- enoph1 (enolase-phosphatase 1): acts upstream of or within, ISS | involved in, IBA
- apip (APAF1 interacting protein): acts upstream of or within, ISS | involved in, IBA
- adi1 (acireductone dioxygenase 1): acts upstream of or within, ISS

Genes annotated directly: involved in, IBA (4):
- ahcy (adenosylhomocysteinase)
- ahcyl2 (adenosylhomocysteinase-like 2)
- mri1 (methylthioribose-1-phosphate isomerase 1)
- mtap (methylthioadenosine phosphorylase)

GO term: L-methionine cycle
A cyclic series of interconversions involving S-adenosyl-L-homocysteine, L-homocysteine, L-methionine and S-adenosyl-L-methionine (SAM). Couples utilization of the methyl group of SAM with recycling of the homocysteinyl group and regeneration of L-methionine.
Identifier: GO:0033353
Synonyms: activated methyl cycle; S-adenosylmethionine cycle; SAM cycle
Parent terms: is a L-methionine metabolic process; is a modified amino acid metabolic process; is a purine ribonucleoside metabolic process; is a S-adenosylmethionine metabolic process; is a homocysteine metabolic process
